Transcription factor: PREB (prolactin regulatory element binding)
Species: Homo sapiens
Database: TFLink, small-scale evidence

Targets (3):
- CCL2 (C-C motif chemokine ligand 2): inferred by curator [TRRUST]; PMID 29087512, 19426980
- PBX1 (PBX homeobox 1): inferred by curator [TRRUST]; PMID 20411477, 29087512
- PRL (prolactin): inferred by curator [TRRUST]; PMID 20411477, 29087512
